Organism: Homo sapiens
Source: Enrichr library PhenGenI Association 2021
Set type: genes mapped to variants associated with a trait
Resource: https://www.ncbi.nlm.nih.gov/gap/phegeni

Genes (41):
WDR59, ESF1, LUZP2, SMIM21, YWHAZP2, PPP2R5A, PPM1AP1, MIR4669, FA2H, LOC101927525, ZNF365, BARHL2, CABP5, MIR3122, RPS14P7, LOC100507140, NDE1P1, CYCSP14, ABRA, RPL26P28, PISD, CNTN4, PAX5, LOC100507560, DEPDC5,
RXRA, ERG, KIF16B, PRMT6, LRPPRC, RPL32P19, PHKA1P1, AOX2P, UCN3, ELSPBP1, GYPC, MIR3688-2, PGBD4P4, ZNF516, CSMD2, HMGB1P46

Gene set: Intelligence
